GO term: tripeptidyl-peptidase activity
Species: Schizosaccharomyces pombe
Database: Gene Ontology annotations
Description: Catalysis of the release of an N-terminal tripeptide from a polypeptide.
Identifier: GO:0008240
Parent terms: is a serine-type exopeptidase activity
Aspect: molecular function
Evidence codes: EXP inferred from experiment; IBA biological aspect of ancestor; IEA electronic annotation; IMP mutant phenotype

Genes annotated directly (1):
- tpp2 (tripeptidyl-peptidase II Tpp2): enables, IMP PMID:19467630; EXP PMID:9740805; IEA; IBA
